Organism: Homo sapiens
Source: miEAA, MNDR precursor

microRNAs (2):
hsa-let-7d, hsa-let-7g

microRNA set: Temporal lobe epilepsy
